Organism: Aspergillus nidulans FGSC A4
Source: Gene Ontology annotations
Aspect: biological process
Evidence codes: IEA electronic annotation

Genes annotated directly (3):
- ANIA_07265 (oxidase ustYa family protein): involved in, IEA
- ANIA_08625 (oxidase ustYa family protein): involved in, IEA
- ANIA_08376 (oxidase ustYa family protein): involved in, IEA

Further genes annotated to more specific terms (4):
- aflR
- ANIA_07072 (uncharacterized protein)
- ANIA_08645 (uncharacterized protein)
- mdpE

GO term: mycotoxin biosynthetic process
The chemical reactions and pathways resulting in the formation of a mycotoxin, any poisonous substance produced by a fungus.
Identifier: GO:0043386
Synonyms: mycotoxin anabolism; mycotoxin biosynthesis; mycotoxin formation; mycotoxin synthesis
Parent terms: is a toxin biosynthetic process; is a mycotoxin metabolic process
Child terms with annotated genes: aflatoxin biosynthetic process (4)
